Compound: SCH-900229
Species: Homo sapiens
Database: Probes & Drugs

Targets (6):
- PSENEN (presenilin enhancer, gamma-secretase subunit): cellular pActivity 8.89
- NCSTN (nicastrin): cellular pActivity 8.89
- PSEN2 (presenilin 2): cellular pActivity 9.0
- APH1B (aph-1B gamma-secretase subunit): cellular pActivity 8.89
- PSEN1 (presenilin 1): inhibitor; biochemical pActivity 8.94; cellular pActivity 7.87
- APH1A (aph-1A gamma-secretase subunit): cellular pActivity 8.89
